# negative regulation of prostaglandin biosynthetic process

Organism: Mus musculus
Source: Gene Ontology annotations
Aspect: biological process
Evidence codes: IEA electronic annotation; IMP mutant phenotype; ISO sequence orthology

Any process that stops, prevents, or reduces the frequency, rate or extent of the chemical reactions and pathways resulting in the formation of prostaglandin.

Genes annotated directly (2):
- Pibf1 (progesterone immunomodulatory binding factor 1): involved in, IEA; ISO
- Sirt1 (sirtuin 1): involved in, IMP PMID:20042607

Identifier: GO:0031393
Synonyms: down regulation of prostaglandin biosynthetic process; down-regulation of prostaglandin biosynthetic process; downregulation of prostaglandin biosynthetic process; negative regulation of prostaglandin anabolism; negative regulation of prostaglandin biosynthesis; negative regulation of prostaglandin formation
Parent terms: is a regulation of prostaglandin biosynthetic process; is a negative regulation of fatty acid biosynthetic process
Regulates: negatively regulates prostaglandin biosynthetic process
